Disease: allergic disease
Species: Danio rerio
Database: Alliance of Genome Resources disease annotations
Description: An immune system disease that is an exaggerated immune response to allergens, such as insect venom, dust mites, pollen, pet dander, drugs or some foods.
Identifier: DOID:1205
Synonyms: allergic hypersensitivity disease; allergic reaction; allergic reactions; allergies; allergy; atopy
Parent terms: is a immune system disease
Child terms with annotated genes: erythema multiforme (24); drug allergy (83); gastrointestinal allergy (1); latex allergy (5); Sweet syndrome (6); extrinsic asthma (50); pleural tuberculosis (14); aspergillosis (50); hypersensitivity reaction type III disease (25); Delayed Hypersensitivity (114); Immediate Hypersensitivity (530); Environmental Illness (2)
Further genes annotated only to more specific terms: 478
Evidence codes: IEA electronic annotation

Associated genes (92):
- ace (angiotensin I converting enzyme (peptidyl-dipeptidase A) 1): implicated via orthology, IEA based on ACE (Hsa)
- adrb1 (adrenoceptor beta 1): implicated via orthology, IEA based on Adrb1 (Rno)
- agt (angiotensinogen): implicated via orthology, IEA based on AGT (Hsa) | marker via orthology, IEA based on AGT (Hsa)
- akr1b1.1 (aldo-keto reductase family 1, member B1 (aldose reductase), tandem duplicate 1): implicated via orthology, IEA based on Akr1b1 (Rno)
- akr1b1.2 (aldo-keto reductase family 1, member B1 (aldose reductase), tandem duplicate 2): implicated via orthology, IEA based on Akr1b1 (Rno)
- arg1 (arginase 1): implicated via orthology, IEA based on ARG1 (Hsa)
- arg2 (arginase 2): implicated via orthology, IEA based on ARG2 (Hsa)
- arhgap28 (Rho GTPase activating protein 28): implicated via orthology, IEA based on ARHGAP28 (Hsa)
- ccl35.1 (chemokine (C-C motif) ligand 35, duplicate 1): marker via orthology, IEA based on Ccl5 (Rno)
- ccl35.2 (chemokine (C-C motif) ligand 35, duplicate 2): marker via orthology, IEA based on Ccl11 (Rno), Ccl2 (Rno), Ccl5 (Rno)
- ccl38.1 (chemokine (C-C motif) ligand 38, duplicate 1): marker via orthology, IEA based on Ccl11 (Rno), Ccl2 (Rno)
- ccl38.6 (chemokine (C-C motif) ligand 38, duplicate 6): marker via orthology, IEA based on Ccl11 (Rno), Ccl2 (Rno)
- ccr11.1 (chemokine (C-C motif) receptor 11.1): implicated via orthology, IEA based on CCR1 (Hsa)
- chia.1 (chitinase, acidic.1): implicated via orthology, IEA based on CHIT1 (Hsa)
- chia.2 (chitinase, acidic.2): implicated via orthology, IEA based on CHIT1 (Hsa)
- chia.3 (chitinase, acidic.3): implicated via orthology, IEA based on CHIT1 (Hsa)
- chia.4 (chitinase, acidic.4): implicated via orthology, IEA based on CHIT1 (Hsa)
- chia.5 (chitinase, acidic.5): implicated via orthology, IEA based on CHIT1 (Hsa)
- col6a4a (collagen, type VI, alpha 4a): implicated via orthology, IEA based on COL6A5 (Hsa)
- ctss1 (cathepsin S, ortholog 1): implicated via orthology, IEA based on CTSS (Hsa)
- ctss2.1 (cathepsin S, ortholog2, tandem duplicate 1): implicated via orthology, IEA based on CTSS (Hsa)
- ctss2.2 (cathepsin S, ortholog 2, tandem duplicate 2): implicated via orthology, IEA based on CTSS (Hsa)
- ctssl (cathepsin S, like): implicated via orthology, IEA based on CTSS (Hsa)
- cxcr3.1 (C-X-C motif chemokine receptor 3, tandem duplicate 1): implicated via orthology, IEA based on Cxcr3 (Rno)
- cxcr3.3 (chemokine (C-X-C motif) receptor 3, tandem duplicate 3): implicated via orthology, IEA based on Cxcr3 (Rno)
- cysltr1 (cysteinyl leukotriene receptor 1): implicated via orthology, IEA based on CYSLTR1 (Hsa)
- dennd1b (DENN domain containing 1B): implicated via orthology, IEA based on DENND1B (Hsa)
- dhodh (dihydroorotate dehydrogenase): implicated via orthology, IEA based on Dhodh (Rno)
- egfra (epidermal growth factor receptor a (erythroblastic leukemia viral (v-erb-b) oncogene homolog, avian)): implicated via orthology, IEA based on EGFR (Hsa)
- egfrb (epidermal growth factor receptor b (erythroblastic leukemia viral (v-erb-b) oncogene homolog, avian)): implicated via orthology, IEA based on EGFR (Hsa)
- fgf2 (fibroblast growth factor 2): implicated via orthology, IEA based on FGF2 (Hsa)
- gata3 (GATA binding protein 3): marker via orthology, IEA based on Gata3 (Rno)
- gstm.1 (glutathione S-transferase mu, tandem duplicate 1): implicated via orthology, IEA based on GSTM1 (Hsa)
- gstm.2 (glutathione S-transferase mu tandem duplicate 2): implicated via orthology, IEA based on GSTM1 (Hsa)
- gstp1.1 (glutathione S-transferase pi 1.1): implicated via orthology, IEA based on GSTP1 (Hsa)
- gstp1.2 (glutathione S-transferase pi 1.2): implicated via orthology, IEA based on GSTP1 (Hsa)
- gzm3.2 (granzyme 3, tandem duplicate 2): marker via orthology, IEA based on CMA1 (Hsa)
- hp (haptoglobin): implicated via orthology, IEA based on HP (Hsa)
- icam3 (intercellular adhesion molecule 3): marker via orthology, IEA based on ICAM1 (Hsa)
- ifngr1l (interferon gamma receptor 1-like): marker via orthology, IEA based on IFNGR1 (Hsa)
- il13 (interleukin 13): implicated via orthology, IEA based on IL13 (Hsa)
- il17a/f1 (interleukin 17a/f1): implicated via orthology, IEA based on Il17a (Rno)
- il17a/f2 (interleukin 17a/f2): implicated via orthology, IEA based on Il17a (Rno)
- il17a/f3 (interleukin 17a/f3): implicated via orthology, IEA based on Il17a (Rno)
- il21 (interleukin 21): marker via orthology, IEA based on IL21 (Hsa)
- il4 (interleukin 4): marker via orthology, IEA based on IL4 (Hsa)
- ins (preproinsulin): implicated via orthology, IEA based on INS (Hsa)
- insb (preproinsulin b): implicated via orthology, IEA based on INS (Hsa)
- kif3a (kinesin family member 3A): implicated via orthology, IEA based on KIF3A (Hsa)
- lta (lymphotoxin alpha (TNF superfamily, member 1)): implicated via orthology, IEA based on LTA (Hsa)
- ltc4s (leukotriene C4 synthase): implicated via orthology, IEA based on LTC4S (Hsa)
- mhc1uba (major histocompatibility complex class I UBA): implicated via orthology, IEA based on RT1-A1 (Rno)
- mhc1uka (major histocompatibility complex class I UKA): implicated via orthology, IEA based on RT1-A1 (Rno)
- mhc1ula (major histocompatibility complex class I ULA): implicated via orthology, IEA based on RT1-A1 (Rno)
- mhc1uma (major histocompatibility complex class I UMA): implicated via orthology, IEA based on RT1-A1 (Rno)
- mhc1zba (major histocompatibility complex class I ZBA): implicated via orthology, IEA based on RT1-A1 (Rno)
- mhc1zca (major histocompatibility complex class I ZCA): implicated via orthology, IEA based on RT1-A1 (Rno)
- mhc1zda (major histocompatibility complex class I ZDA): implicated via orthology, IEA based on RT1-A1 (Rno)
- mhc1zea (major histocompatibility complex class I ZEA): implicated via orthology, IEA based on RT1-A1 (Rno)
- mhc1zfa (major histocompatibility complex class I ZFA): implicated via orthology, IEA based on RT1-A1 (Rno)
- mhc1zja (major histocompatibility complex class I ZJA): implicated via orthology, IEA based on RT1-A1 (Rno)
- mhc2d8.45b1 (major histocompatibility complex class II d8.45b1): implicated via orthology, IEA based on HLA-DQB1 (Hsa), HLA-DRB1 (Hsa); IEA based on HLA-DQB1 (Hsa), HLA-DRB1 (Hsa), RT1-Bb (Rno)
- mhc2daa (major histocompatibility complex class II DAA gene): implicated via orthology, IEA based on HLA-DQA1 (Hsa), RT1-Ba (Rno); IEA based on HLA-DQA1 (Hsa)
- mhc2dab (major histocompatibility complex class II DAB gene): implicated via orthology, IEA based on HLA-DQB1 (Hsa), HLA-DRB1 (Hsa); IEA based on HLA-DQB1 (Hsa), HLA-DRB1 (Hsa), RT1-Bb (Rno)
- mhc2dbb (major histocompatibility complex class II DBB gene): implicated via orthology, IEA based on HLA-DQB1 (Hsa), HLA-DRB1 (Hsa); IEA based on HLA-DQB1 (Hsa), HLA-DRB1 (Hsa), RT1-Bb (Rno)
- mhc2dcb (major histocompatibility complex class II DCB gene): implicated via orthology, IEA based on HLA-DQB1 (Hsa), HLA-DRB1 (Hsa); IEA based on HLA-DQB1 (Hsa), HLA-DRB1 (Hsa), RT1-Bb (Rno)
- mhc2dga (major histocompatibility complex class II DGA gene): implicated via orthology, IEA based on HLA-DQA1 (Hsa); IEA based on HLA-DQA1 (Hsa), HLA-DRA (Hsa), RT1-Ba (Rno)
- mhc2dgb (major histocompatibility complex class II DGB gene): implicated via orthology, IEA based on HLA-DQB1 (Hsa), HLA-DRB1 (Hsa); IEA based on HLA-DQB1 (Hsa), HLA-DRB1 (Hsa), RT1-Bb (Rno)
- mif (macrophage migration inhibitory factor): implicated via orthology, IEA based on MIF (Hsa)
- ms4a17a.11 (membrane-spanning 4-domains, subfamily A, member 17A.11): implicated via orthology, IEA based on MS4A2 (Hsa)
- nos2a (nitric oxide synthase 2a, inducible): implicated via orthology, IEA based on NOS2 (Hsa)
- nos2b (nitric oxide synthase 2b, inducible): implicated via orthology, IEA based on NOS2 (Hsa)
- phf11 (PHD finger protein 11): implicated via orthology, IEA based on PHF11 (Hsa)
- ptgs1 (prostaglandin-endoperoxide synthase 1): implicated via orthology, IEA based on Ptgs1 (Rno)
- ptgs2a (prostaglandin-endoperoxide synthase 2a): implicated via orthology, IEA based on Ptgs2 (Rno)
- ptgs2b (prostaglandin-endoperoxide synthase 2b): implicated via orthology, IEA based on Ptgs2 (Rno)
- ptprda (protein tyrosine phosphatase receptor type Da): implicated via orthology, IEA based on PTPRD (Hsa)
- ptprdb (protein tyrosine phosphatase receptor type Db): implicated via orthology, IEA based on PTPRD (Hsa)
- rcbtb1 (regulator of chromosome condensation (RCC1) and BTB (POZ) domain containing protein 1): implicated via orthology, IEA based on RCBTB1 (Hsa)
- roraa (RAR-related orphan receptor A, paralog a): implicated via orthology, IEA based on RORA (Hsa)
- rorab (RAR-related orphan receptor A, paralog b): implicated via orthology, IEA based on RORA (Hsa)
- sele (selectin E): implicated via orthology, IEA based on SELP (Hsa)
- selp (selectin P): implicated via orthology, IEA based on SELP (Hsa)
- si:busm1-194e12.8 (si:busm1-194e12.8): implicated via orthology, IEA based on HLA-DQA1 (Hsa), HLA-DRA (Hsa), RT1-Ba (Rno); IEA based on HLA-DQA1 (Hsa)
- si:cabz01093077.1 (si:cabz01093077.1): implicated via orthology, IEA based on CCR1 (Hsa)
- tap1 (transporter 1, ATP-binding cassette, sub-family B (MDR/TAP)): implicated via orthology, IEA based on TAP1 (Hsa)
- tlr4ba (toll-like receptor 4b, duplicate a): implicated via orthology, IEA based on TLR4 (Hsa)
- tnfa (tumor necrosis factor a (TNF superfamily, member 2)): implicated via orthology, IEA based on LTA (Hsa)
- tnfb (tumor necrosis factor b (TNF superfamily, member 2)): implicated via orthology, IEA based on LTA (Hsa)
- vcam1b (vascular cell adhesion molecule 1b): implicated via orthology, IEA based on Vcam1 (Rno)
- xpc (xeroderma pigmentosum, complementation group C): implicated via orthology, IEA based on XPC (Hsa)
- zgc:123107 (zgc:123107): implicated via orthology, IEA based on HLA-DQA1 (Hsa), HLA-DRA (Hsa), RT1-Ba (Rno); IEA based on HLA-DQA1 (Hsa)
